Organism: Homo sapiens
Source: Enrichr library Virus-Host PPI P-HIPSTer 2020
Set type: human proteins that interact, or are predicted to interact, with a virus or viral protein
Resource: http://phipster.org/

Genes (33):
- APP (amyloid beta precursor protein)
- H2AC7 (H2A clustered histone 7)
- H2AC11 (H2A clustered histone 11)
- STAT3 (signal transducer and activator of transcription 3)
- H2AC18 (H2A clustered histone 18)
- HBQ1 (hemoglobin subunit theta 1)
- H2AC1 (H2A clustered histone 1)
- YWHAZ (tyrosine 3-monooxygenase/tryptophan 5-monooxygenase activation protein zeta)
- CAND1 (cullin associated and neddylation dissociated 1)
- H2AC14 (H2A clustered histone 14)
- H2AC4 (H2A clustered histone 4)
- ACBD7 (acyl-CoA binding domain containing 7)
- UBC (ubiquitin C)
- H2AC20 (H2A clustered histone 20)
- H2AJ (H2A.J histone)
- SF3A1 (splicing factor 3a subunit 1)
- ING2 (inhibitor of growth family member 2)
- HBM (hemoglobin subunit mu)
- CUL3 (cullin 3)
- FKBP5 (FKBP prolyl isomerase 5)
- CUL1 (cullin 1)
- H4C1 (H4 clustered histone 1)
- H2AX (H2A.X variant histone)
- SNX6 (sorting nexin 6)
- GRB2 (growth factor receptor bound protein 2)
- H2AC12 (H2A clustered histone 12)
- HBZ (hemoglobin subunit zeta)
- CDK2 (cyclin dependent kinase 2)
- H2AC21 (H2A clustered histone 21)
- H2AC6 (H2A clustered histone 6)
- TP53 (tumor protein p53)
- FKBP4 (FKBP prolyl isomerase 4)
- H2AC25 (H2A clustered histone 25)

Gene set: Human rhinovirus A80 3D
